Gene list: cortex
Species: Homo sapiens
Database: Harmonizome dataset Phosphosite Textmining Biological Term Annotations
Description: Outermost layer of an organ[WP]. (Uber Anatomy Ontology, UBERON_0001851)
Set type: biological term
Association: protein-biological term associations by occurrence of biological term in abstracts of publications describing phosphosite on protein
Measurement: association by text-mining

Genes (185):
MAPK14, MAP2K4, GABRB3, PPP1R1B, PTK2B, PDE4A, CAMK4, SNAP23, GABRG2, NRGN, GRIN2B, PRKCD, STAT3, CLASP2, NEFL, HES6, PTPN5, TRIO, EIF4E, RELA, H3-3B, WWOX, TARDBP, MAPK1, CACNA1B,
SIK2, BRSK1, PHACTR3, RPS6KA1, CLU, HTT, UBTF, GFAP, ECT2, STK11, ADRB2, EFHD2, EIF2S1, STK24, SYN2, DCLRE1C, PDE4D, FOXO3, AURKB, PXN, CTBP1, STX1A, NACC1, PLCG1, APP,
MAPK8, SLC6A2, TP53, PRKCG, DAB1, MAP1B, RPH3A, DAPK1, ENAH, DYNLT1, MCC, JUN, DCX, ABI1, GRIA2, NTRK1, GSK3B, FOXO6, KCNB1, MAPK10, PPP2CA, STAR, PARD3, L1CAM, GPSM2,
NDE1, NR3C1, EPHA4, GRM5, DIXDC1, SLC12A3, LMTK1, CNN3, GAP43, NTRK2, CTBP2, ARPC1B, CRMP1, SRC, CRTC1, IGF2BP1, RASGRF1, CDK1, STMN2, BCL2L11, PRKCZ, PTK2, BAD, ADD2, BRSK2,
AQP2, CASP9, GNA11, GRIA1, NUMA1, APC, MIP, DPYSL2, ERBB2, CREB1, CD46, AURKA, REM2, MYL12B, PAK1, GDI1, GSK3A, EIF4EBP1, CAMK2A, PDCD6IP, AXIN1, MEF2A, XRCC6, RAF1, ELK1,
CDK5, LIMK1, PSEN1, EZR, TH, MAPK3, ATP1A1, TAGLN, CTNNB1, EFNB1, PDGFRB, GABBR2, NEFH, CDC20, KALRN, MEF2D, STAT1, STMN1, MAP2K2, MAPK9, NOS1, SSH1, MAP2K1, HNRNPK, SYN1,
CTNND2, DISC1, RPS6KB1, AKT1, ARHGAP33, FSCB, CRYAB, ITPKA, FLNA, CTTN, PRKCQ, SVIL, RRAD, AURKC, PRDX2, EIF4B, HES1, PRKAA1, RPS6, MAOA, REM1, PSMC5, CFL1, NR5A1, GYS2,
EPHB2, MECP2, MAPT, CAMK2B, SNCA, RB1, DLGAP1, MARCKS, GEM, TLE1
